Organism: Homo sapiens
Source: ChEA3 tissue library, endocrine glands
Content: genes co-expressed with the factor in samples of this tissue

Co-expressed genes (300):
HNRNPMP1 OR4F3 FAM90A13 FAM90A15 CXCL2 NAMPTP1 CGA AMD1 VDAC1P12 ARHGAP42P3 SLC6A8 CYCS RP11-473O4.1 KRT18P54 VCX3B HEPACAM2 FSTL5 RP1-106C24.1 RBL1 PTGS2 RP11-330M2.4 ZNF680P1 CYP7A1 DYRK3 EIF4A2P2
IL19 LRRFIP1P1 MAGEA2B SOCS4 ADM CYCSP39 NCR3LG1 CXCL1 CEND1 CFHR3 NDUFB8P1 PVR LRRC37A14P STRIP2 FAM111B MYH13 PNP ZC3H12A GNG11 CSAG1 CDC25A TFPI2 C9orf153 MCM7 HACD2
MAGEA12 BNIP3P24 HELLS ZNF443 GPNMB ZNF625-ZNF20 AC004980.10 TFRC HDGFL1 ACTL10 LLPHP2 FRAT2 OR2W6P YWHAG TAF9 RP11-39E3.4 AC073091.2 NAMPT RALGAPA1P1 TNFAIP6 CD70 RP3-407E4.4 SGPP1 OR2L1P RP11-39C10.1
AKAP9 HOXA11 ZNF367 RP4-814D15.1 PTGES3P2 VGF AC009022.1 VDAC1P13 SHOX2 VMA21 ZNF887P EIF5P1 IL7 OR2B2 KRTAP19-1 SLC16A1 KB-1205A7.1 ARRDC3 RHOQP1 FAM90A23 RP11-88E18.1 RP11-30H9.1 ULBP3 SPATA31A6 ISL2
ZBTB11 PSMD8 SUCLA2P2 FAM90A24 POLD2 RP11-235P11.1 HES4 CXCL5 CTA-313A17.2 RP11-272L13.4 CEP152 CTD-2114J12.1 DTL EREG SERPINB2 SLC19A2 RP11-1070B7.2 MAGEC2 RBMX2P3 RP11-1H15.1 RP11-638L3.4 TAS1R3 TCP10L3 RP11-701I24.1 SAR1A
CSAG4 ATAD2 RPSAP24 IFRD1 FRG2B ZNF878 EZH2 WDR76 PAGE2 AC092106.2 OR52E4 DUTP2 AC126365.1 SPATA31A5 TBC1D3P1 RP11-21C4.5 IGLVIV-65 VN1R66P RP11-575M4.1 OR4A43P XTBD1P2 OR5J2 RP11-782K4.1 IFNWP18 RP11-666A1.7
OR2J1 BARHL2 TSPY14P RP11-313H3.1 RP11-572P18.2 AC004941.5 RP11-304C16.3 IFNWP9 RPL23AP19 CYCSP23 SLC2A7 RP11-146F11.3 RP3-520B18.1 UGT2A3 ACTL7B RP11-344L21.1 RP11-33I11.3 CH507-254M2.4 KRT8P21 RP11-272L13.2 TCP10L2 TNRC18P2 AK3P5 FAM90A3 ACTR3BP5
AC080002.1 AC124914.3 CH17-60O17.4 OR7E26P CTC-830E23.1 RP11-350E12.4 AC012078.2 CTD-2561J22.2 RAB5IF RHEB NANOGNBP3 SLC2A8 RP11-959I15.1 KLHL26 OR52E6 CENPVL3 BAZ1B GPR3 KRT3 RP11-524C21.1 RP5-837M10.1 CDK2 ADCY8 RP11-184I16.3 RP11-38C17.1
NEU1 ONECUT2 HAPLN1 CENPVL1 RP11-141O19.1 SRPK2 DKK4 CTD-2006C1.10 CH507-145C22.2 CRYZP1 AC006014.7 CYP4F23P FXYD7 RIPPLY2 A3GALT2 AC018463.4 HASPIN ZNF844 RP11-526K21.2 TMEM38B PGBD1 RAP2CP1 C20orf202 XRCC2 RP11-1012A1.7
NDUFB4P12 PRL ZNF324 TRMT61A MAGEA1 INSYN2A HIPK4 ATP6V1D VAX2 PCSK1 RPL12P23 RP11-412B14.2 RP11-77K12.1 HIF1A HRK SLC39A14 FANCA HNRNPA1P29 OR2W2P OR2B6 CXADR AC002429.5 PSMC1P7 THAP12P3 ZNF730
PDE12 MED26 RP11-757C15.4 ILF2P2 PAGE5 MCM10 SDCBP RP3-522P13.2 RBM24 ATG4D AC004980.7 MAGEA2 RRAGD GNG12 ZNF695 RP11-823P9.3 TBC1D3F VCX3A CENPQ OR52E5 CTB-152G17.5 BAG4 POLR2J3 CICP4 MTND4P32
OR10V3P XRCC3 SCB-64M4.1 RP11-214J9.1 AHR AQP12A GCNT1P2 ZFP28 RPL21P121 HSPA8P7 TMSB10 EIF5AP4 MAGEA13P RAB8B RFPL4AP3 CTD-2540L5.9 MTPN MAGEA3 RGS17P1 CTDSPL2 WDR49 KRTAP19-5 PPM1AP1 SNRPFP4 M6PR

Transcription factor: HOXD11 (homeobox D11)
